# RIOK1 (RIO kinase 1)

Organism: Homo sapiens
Source: KEA3, mentha library
Content: binding partners from mentha

Interacting proteins (42):
APP, CIRBP, CRBN, EFTUD2, EGFR, EIF4A3, ELAVL1, EMC2, FAM177A1, FARP2, FBL, FBXO6, FBXW7, GAN, GAR1, LACTB, LSM6, MAGOH, MED20, MED23, NTAQ1, NTRK1, PAN2, PLPPR1, POC1A,
PRMT5, PRPF6, PRPF8, RBFOX1, RBFOX2, RC3H1, RPL15, RPS2, SMU1, SMURF1, SNRNP200, SNRPN, SNW1, TINAGL1, UBL4A, WDR77, YWHAB
